Organism: Macaca mulatta
Source: Gene Ontology annotations
Aspect: biological process
Evidence codes: IEA electronic annotation

Genes annotated directly (2):
- MYO19 (myosin XIX): involved in, IEA
- MARK1 (microtubule affinity regulating kinase 1): involved in, IEA

Further genes annotated to more specific terms (20):
ACTR10 ARMCX2 KIF5B RHOT1 PKD1 ARMCX3 LOC703921 SYBU NEFH KIF5A HSBP1 ARMCX1 KIF5C KIFC2 NEFL RHOT2 ARMC10 EPCIP HIF1A HDAC6

GO term: establishment of mitochondrion localization
The directed movement of the mitochondrion to a specific location.
Identifier: GO:0051654
Synonyms: establishment of mitochondria localization; establishment of mitochondrion localisation; mitochondria positioning; mitochondrial migration; mitochondrion positioning
Parent terms: is a mitochondrion localization; is a establishment of organelle localization
Child terms with annotated genes: establishment of mitochondrion localization, microtubule-mediated (18); mitocytosis (2)
